Organism: Rattus norvegicus
Source: Alliance of Genome Resources disease annotations
Evidence codes: IEA electronic annotation

Associated genes (1):
- Ptrhd1 (peptidyl-tRNA hydrolase domain containing 1): implicated via orthology, IEA based on PTRHD1 (Hsa)

Disease: secondary Parkinson disease
Conditions which feature clinical manifestations resembling primary Parkinson's disease that are caused by a known or suspected condition. Examples include parkinsonism caused by vascular injury, drugs, trauma, toxin exposure, neoplasms, infections and degenerative or hereditary conditions. Clinical features may include bradykinesia, rigidity, parkinsonian gait, and masked facies. In general, tremor is less prominent in secondary parkinsonism than in the primary form. (From Joynt, Clinical Neurology, 1998, Ch38, pp39-42)
Identifier: DOID:13548
Synonyms: atherosclerotic parkinsonism; disorder presenting primarily with parkinsonism; secondary Parkinson's disease; secondary parkinsonism; Secondary Vascular Parkinson's Disease; secondary vascular Parkinson disease
Parent terms: is a Parkinsonism; is a neurodegenerative disease
